# Kabuki syndrome 2

Organism: Homo sapiens
Source: GenCC gene-disease validity submissions

Genes (1):
- KDM6A (lysine demethylase 6A): strong (x-linked, Ambry Genetics); definitive (x-linked, ClinGen) PMID:22197486 PMID:23076834; strong (x-linked, Labcorp Genetics (formerly Invitae)) PMID:18434530 PMID:22197486; definitive (x-linked, G2P) PMID:22197486 PMID:23076834; 1 more

Identifier: MONDO:0010465
